Organism: Gallus gallus
Source: Gene Ontology annotations
Aspect: molecular function
Evidence codes: IBA biological aspect of ancestor; IEA electronic annotation

Genes annotated directly (3):
- C9orf78 (C9orf78 homolog): enables, IEA
- EFTUD2 (elongation factor Tu GTP binding domain containing 2): enables, IBA
- PRPF8 (pre-mRNA processing factor 8): enables, IEA

GO term: U5 snRNA binding
Binding to a U5 small nuclear RNA (U5 snRNA).
Identifier: GO:0030623
Parent terms: is a snRNA binding
